# Bloom Syndrome

Organism: Homo sapiens
Source: DisGeNET, all sources
Class: Disease or Syndrome

Score 0.3 or more (2):
- BLM (BLM RecQ like helicase)
- UNG (uracil DNA glycosylase)

Score 0.1 to 0.3 (3):
- NSMCE2 (NSE2 SUMO ligase component of SMC5/6 complex)
- LIG1 (DNA ligase 1)
- WRN (WRN RecQ like helicase)

Score below 0.1, mostly text-mined (150):
TP53 ATM RECQL4 TOPBP1 HFM1 FANCC FES GABPA GYPA IL6 MYC NFE2L2 RAD51 TGFB1 FANCM BRCA1 BRCA2 DNA2 H2AX LBR MPO TNF EXO1 MUS81 ACTB
ALPP APRT ATHS ATR CASP3 CAT CBL SERPINH1 CDA CDKN1A CRYGD CYBB CYLD DDX1 EDNRA EIF2S1 EIF4E ESR1 FANCD2 FANCB FANCF FEN1 FGF2 FLNB FN1
FXN MTOR GP1BA GPR17 GYPB GYPE HIF1A HLA-A HSPB1 HSPB2 IL4 IL17A ITGA2B ITGB3 KRT10 LCAT LIG4 SMAD3 MDM2 MFAP1 MLH1 MMP2 MSH2 SERPINE1 PRKN
SERPINA1 PITX3 PKM PLAT PLAUR PML PRKAR1A PTPRC PTX3 RAD51D SERPINB3 SCD SCN5A CCL2 SELP SLPI SMN1 SMN2 SUMO3 SUMO2 SOD1 SOD2 TRBV20OR9-2 THY1 TOP2B
TOP3A TP53BP1 TXN UBE2I XPA XRS LTBP4 RAD54L USO1 ADAM15 HSPB3 NREP MVP NXF1 CCL27 ARID5A DMC1 CHEK2 TREX1 SIRT1 SPIDR SEC14L2 ATRNL1 FGF21 SMR3A
PDLIM3 APOBEC3C NOX4 CYCS MS4A12 RIF1 NAT10 ANKH SLC12A9 IFT80 POLD4 HPSE2 TNMD MCPH1 ASRGL1 BRIP1 TCHP SLX4 LCS1 TSLP RMI2 FOXR2 NCF1 VPS9D1-AS1 MFT2

UMLS: C0005859
